# ERG25

Organism: Saccharomyces cerevisiae
Source: YeastEnrichr library PPI Hubs BioGRID 2018
Set type: interaction partners of the named gene

Genes (80):
- AGP1 (amino acid transporter AGP1)
- ALG1 (chitobiosyldiphosphodolichol beta-1,4 mannosyltransferase)
- ALG5 (dolichyl-phosphate beta-glucosyltransferase)
- AQY1 (Aqy1p)
- AVT4 (Avt4p)
- BAP3 (amino acid transporter BAP3)
- BFR1 (Bfr1p)
- CHO1 (CDP-diacylglycerol-serine O-phosphatidyltransferase)
- CUE1 (Cue1p)
- DHH1 (DExD/H-box ATP-dependent RNA helicase DHH1)
- ELO2 (fatty acid elongase ELO2)
- ELO3 (fatty acid elongase ELO3)
- EMC5 (Emc5p)
- EMP24 (Emp24p)
- EPT1 (bifunctional diacylglycerol cholinephosphotransferase/ethanolaminephosphotransferase)
- ERD2 (Erd2p)
- ERG1 (squalene monooxygenase)
- ERG11 (sterol 14-demethylase)
- ERG2 (C-8 sterol isomerase ERG2)
- ERG25 (methylsterol monooxygenase)
- ERG26 (sterol-4-alpha-carboxylate 3-dehydrogenase (decarboxylating))
- ERG27 (3-keto-steroid reductase)
- ERG28 (Erg28p)
- ERG29 (Erg29p)
- ERG3 (C-5 sterol desaturase)
- ERG4 (delta(24(24(1)))-sterol reductase)
- ERG5 (C-22 sterol desaturase)
- ERG6 (sterol 24-C-methyltransferase)
- ERG7 (lanosterol synthase ERG7)
- ERG9 (bifunctional farnesyl-diphosphate farnesyltransferase/squalene synthase)
- ERP1 (Erp1p)
- ERP2 (Erp2p)
- ERP4 (Erp4p)
- ERV25 (Erv25p)
- ERV29 (protein ERV29)
- GAS2 (1,3-beta-glucanosyltransferase)
- GAS3 (putative 1,3-beta-glucanosyltransferase)
- GPI2 (phosphatidylinositol N-acetylglucosaminyltransferase)
- GSF2 (Gsf2p)
- HEK2 (Hek2p)
- HMG1 (hydroxymethylglutaryl-CoA reductase (NADPH) HMG1)
- HXT6 (hexose transporter HXT6)
- IFA38 (ketoreductase)
- ILM1 (Ilm1p)
- LAC1 (sphingosine N-acyltransferase LAC1)
- LAG1 (sphingosine N-acyltransferase LAG1)
- MST27 (DUP240 family protein MST27)
- NAB2 (mRNA-binding protein NAB2)
- ORM2 (sphingolipid homeostasis protein ORM2)
- PFA4 (palmitoyltransferase PFA4)
- PHO86 (Pho86p)
- PMP2 (proteolipid ATPase)
- PPZ1 (salt homeostasis regulator)
- RBD2 (putative rhomboid protease RBD2)
- RPS17B (40S ribosomal protein eS17 RPS17B)
- SEC61 (translocon subunit SEC61)
- SHR3 (Shr3p)
- SND3 (Snd3p)
- SNL1 (Snl1p)
- SPC1 (signal peptidase complex subunit SPC1)
- SPC2 (signal peptidase complex subunit SPC2)
- SPO75 (Spo75p)
- SRP102 (Signal recognition particle receptor subunit beta)
- SSA1 (Hsp70 family ATPase SSA1)
- SSB1 (Hsp70 family ATPase SSB1)
- SSH1 (Ssh1p)
- STE24 (zinc metalloprotease)
- TPO1 (polyamine transporter TPO1)
- TRK1 (Trk1p)
- TSC13 (trans-2-enoyl-CoA reductase (NADPH) TSC13)
- TVP38 (Tvp38p)
- UIP3 (DUP240 family protein UIP3)
- VAM6 (Vam6p)
- VMA21 (Vma21p)
- VVS1 (Vvs1p)
- YET1 (Yet1p)
- YHR140W (uncharacterized protein)
- YOP1 (Yop1p)
- YPC1 (phytoceramidase)
- YPL264C (uncharacterized protein)
